Organism: Homo sapiens
Source: DisGeNET, all sources
Class: Disease or Syndrome

Score 0.3 or more (1):
PNKD

Score 0.1 to 0.3 (1):
- PRRT2 (proline rich transmembrane protein 2)

Score below 0.1, mostly text-mined (40):
- TP53 (tumor protein p53)
- MUC1 (mucin 1, cell surface associated)
- SLC2A1 (solute carrier family 2 member 1)
- CDH1 (cadherin 1)
- MR1 (major histocompatibility complex, class I-related)
- HTC2 (hypertrichosis 2 (generalized, congenital))
- IFNA1 (interferon alpha 1)
- IFNA13 (interferon alpha 13)
- ARG2 (arginase 2)
- RUNX2 (RUNX family transcription factor 2)
- CD14 (CD14 molecule)
- CDKN2A (cyclin dependent kinase inhibitor 2A)
- CFL1 (cofilin 1)
- CEACAM7 (CEA cell adhesion molecule 7)
- CLCN1 (chloride voltage-gated channel 1)
- CLDN4 (claudin 4)
- LPAR1 (lysophosphatidic acid receptor 1)
- F9 (coagulation factor IX)
- GCH1 (GTP cyclohydrolase 1)
- HIF1A (hypoxia inducible factor 1 subunit alpha)
- HMGB1 (high mobility group box 1)
- IL3 (interleukin 3)
- KCNMA1 (potassium calcium-activated channel subfamily M alpha 1)
- KRAS (KRas proto-oncogene, GTPase)
- NOTCH3 (notch receptor 3)
- PDC (phosducin)
- TAS2R38 (taste 2 receptor member 38)
- PTCH1 (patched 1)
- RET (ret proto-oncogene)
- SLC4A3 (solute carrier family 4 member 3)
- UGP2 (UDP-glucose pyrophosphorylase 2)
- ZNF185 (zinc finger protein 185 with LIM domain)
- CCDC6 (coiled-coil domain containing 6)
- KLF7 (KLF transcription factor 7)
- PROM1 (prominin 1)
- TLR7 (toll like receptor 7)
- TLR9 (toll like receptor 9)
- ASIC4 (acid sensing ion channel subunit family member 4)
- MIR618 (microRNA 618)
- H3P10 (H3 histone pseudogene 10)

Disease: Paroxysmal Nonkinesigenic Dyskinesia 1
UMLS: C4551506
